Organism: Homo sapiens
Source: Harmonizome dataset GeneRIF Biological Term Annotations
Set type: biological term
Association: gene-biological term associations from literature-supported statements describing functions of genes
Measurement: association by literature curation

Genes (2):
TNF CXCL8

Gene set: omp
olfactory marker protein. Olfactory marker protein is uniquely associated with the mature olfactory receptor neurons in many vertebrate species from fish to man. The OMP gene structure and protein sequence are highly conserved between mouse, rat and human. Results of the mouse knockout studies show that OMP-null mice are compromised in their ability to respond to odor stimuli, and that OMP represents a novel modulatory component of the odor detection/signal transduction cascade. [provided by RefSeq, Jul 2008] (NCBI Entrez Gene Database, 4975)
